ZSCAN1 (Homo sapiens): relations recorded in curated interaction databases

ZSCAN1 interacts with ANKRD55 (IntAct/BioGRID) [PMID 20211142]; APP (BioGRID) [PMID 21832049]; ASH2L (IntAct/BioGRID) [PMID 20211142]; ATXN1 (IntAct/BioGRID) [PMID 23275563, 32814053]; CAMK2B (BioGRID) [PMID 33961781]; CDC5L (IntAct/BioGRID) [PMID 20211142]; CDK6 (IntAct/BioGRID) [PMID 22094256]; CNOT6L (IntAct/BioGRID) [PMID 20211142]; DISC1 (IntAct) [PMID 31413325]; DNAJB6 (IntAct) [PMID 32814053]; DR1 (IntAct) [PMID 32814053]; ERCC3 (IntAct/BioGRID) [PMID 20211142]; FXR2 (IntAct/BioGRID) [PMID 20211142]; GOLGA3 (IntAct/BioGRID) [PMID 26186194, 28514442]; GOPC (IntAct/BioGRID) [PMID 25416956]; GTF2B (IntAct) [PMID 32814053]; GTF2E1 (IntAct/BioGRID) [PMID 20211142]; GTF2H1 (IntAct/BioGRID) [PMID 20211142]; GTF3C3 (IntAct) [PMID 32814053]; HOPX (IntAct/BioGRID) [PMID 20211142]; INSM2 (IntAct/BioGRID) [PMID 20211142]; KLF11 (IntAct) [PMID 32814053]; MED21 (IntAct/BioGRID) [PMID 20211142]; MED31 (IntAct/BioGRID) [PMID 20211142]; MED7 (IntAct/BioGRID) [PMID 20211142].
ZSCAN1 interacts with MZF1 (IntAct/BioGRID) [PMID 26186194, 28514442, 33961781]; NFYC (IntAct/BioGRID) [PMID 32296183]; NPAS2 (IntAct/BioGRID) [PMID 20211142]; PGBD1 (IntAct/BioGRID) [PMID 26186194, 28514442, 33961781]; PLRG1 (IntAct/BioGRID) [PMID 20211142]; PM20D2 (BioGRID) [PMID 26186194]; POLR2B (IntAct/BioGRID) [PMID 20211142]; POLR2D (IntAct/BioGRID) [PMID 20211142]; POLR2E (IntAct/BioGRID) [PMID 20211142]; PPARG (IntAct/BioGRID) [PMID 20211142]; PPL (IntAct/BioGRID) [PMID 25416956, 32296183]; PRMT8 (IntAct/BioGRID) [PMID 28514442, 33961781]; PSEN2 (IntAct) [PMID 32814053]; RFC1 (IntAct/BioGRID) [PMID 20211142]; RYBP (BioGRID) [PMID 33961781]; SH2D2A (IntAct/BioGRID) [PMID 25814554]; SNCA (IntAct) [PMID 32814053]; SNW1 (IntAct/BioGRID) [PMID 20211142]; SOD1 (IntAct) [PMID 32814053]; SSX3 (IntAct/BioGRID) [PMID 20211142]; SSX5 (IntAct/BioGRID) [PMID 20211142]; TAF7 (IntAct/BioGRID) [PMID 20211142]; TARDBP (IntAct) [PMID 32814053]; TBX20 (IntAct/BioGRID) [PMID 20211142]; TIMELESS (IntAct/BioGRID) [PMID 20211142].
ZSCAN1 interacts with TRIM31 (IntAct/BioGRID) [PMID 20211142]; TTF2 (IntAct/BioGRID) [PMID 20211142]; ZKSCAN5 (IntAct/BioGRID) [PMID 20211142]; ZNF174 (IntAct/BioGRID) [PMID 26186194, 28514442, 33961781]; ZNF213 (IntAct/BioGRID) [PMID 26186194, 28514442, 33961781]; ZNF215 (BioGRID) [PMID 33961781]; ZNF24 (IntAct/BioGRID) [PMID 26186194, 28514442, 33961781]; ZNF263 (IntAct/BioGRID) [PMID 20211142]; ZNF396 (IntAct/BioGRID) [PMID 20211142]; ZNF407 (IntAct/BioGRID) [PMID 20211142]; ZNF496 (IntAct/BioGRID) [PMID 26186194, 28514442, 33961781]; ZSCAN18 (IntAct/BioGRID) [PMID 26186194, 28514442, 33961781]; ZSCAN22 (IntAct/BioGRID) [PMID 32296183]; ZSCAN25 (IntAct/BioGRID) [PMID 26186194, 28514442, 33961781].